microRNA set: Ppp2r4
Species: Mus musculus
Database: miEAA, miRTarBase mature

microRNAs (1):
mmu-miR-30e-5p
